GLIS2 (GLIS family zinc finger 2)
Homo sapiens, ChEA3 tissue library, lymphatic

Content: genes co-expressed with the factor in samples of this tissue

Co-expressed genes (300):
EFS, SLC4A2, STUB1, PHF24, BEND7, ADCY6, TRABD2B, HSPA12A, SMIM26, OS9, JMJD8, AK1, ARHGEF25, CBY1, ANO5, ZNF205, CNTN4, PINK1, YPEL4, FXYD6-FXYD2, FMO2, ZNF593, RP11-195F19.5, KCNJ8, TMEM258,
CADM3, FAM91A3P, RAI2, PCBP2, ASRGL1, ACSM5, ANXA4, TEN1, GSTM4, MAPK8IP1, NPR1, CTNNBIP1, SIX5, ZNF219, AC000041.10, HOXB3, SEC16B, CCDC86, IFT122, ST6GALNAC6, MYL6B, MARK1, KIAA1614, ATP2C2, SMO,
ANOS1, CWC15, RP11-434D12.1, KCNK4, BPIFB1, RP4-777O23.3, STMN2, DLGAP4, COLEC11, DENND2B, RP11-903H12.5, HTRA1, PMM2, GCSHP5, RNASE4, SORBS3, CAPN5, C11orf97, XIRP2, RUSC1, P3H3, GALNT2, SMURF1, C3, TPBGL,
EHBP1, THBS3, CACNB2, CYP4A26P, TMEM176B, GPR162, GRIP2, MYOT, MMP24OS, FXYD6, NDRG2, ZNF410, SNF8, SRD5A3, SLC22A4, CARHSP1, DBH, MNT, RP13-644M16.4, HOXA3, NDUFV2, MRPL46, WDTC1, CERS2, CACNA1C,
PTHLH, SERPINF1, PCOLCE, FGF7, E2F4, LINC02881, WDR24, AC027612.6, MOCS1, OAZ2, POLDIP2, SRA1, PHLDA3, TAS2R1, MAPRE3, CPZ, NSFL1C, ZMYND10, TCF7L2, RP11-96C23.11, SLC24A3, BAHD1, TRIM63, CAPN3, GUCY2C,
TMEM98, RP11-159D12.5, TBCE, NRXN2, MRPS2, TLN2, CDC14B, MLEC, TTC23, AMPD2, FAM187A, GLUD2, DGAT2, TOMM40, LA16C-60H5.7, SNX18P26, ZFTA, CRIP2, ADAMTSL4, YAP1, FBH1, ELN, ZNF629, KCNQ1, NRAP,
PDGFRB, BCL7C, LBX2, PLGLB2, ACTN2, TGFBI, NKD1, BOC, MTHFD1L, RAB3IL1, FAM27B, ACOT6, NEURL4, BBOF1, GFOD3P, BMS1P3, MANEAL, BPIFB2, PCBP3, RP11-1223D19.1, R3HDM2, CATSPERZ, RP11-108M9.5, POM121L9P, DONSON,
NUDT7, EPB41L5, GFER, ADAP2, ERMAP, GALNT11, KIAA1191, SMPDL3B, RP11-474N8.9, RNF126, SULT1A2, APIP, RPS21P4, CLSTN2, RP13-33H18.1, RAB3A, ZBTB45P1, CST13P, ARMH4, SELENON, GLUD1P2, INHCAP, RARRES2, RP11-403P17.5, NUPR2,
LMNTD2, XX-FW81066F1.2, ABHD16A, RP13-512J5.1, ALX3, C1QTNF9B, RP11-23J9.6, CXorf51B, ETNK2, C16orf82, RNF215, CCDC180, GAL3ST1, CCDC196, RCL1, RP11-382B18.5, RP11-392E22.5, EIF4ENIF1, KCTD14, LARP6, DLGAP2, DEXI, HSFY2, RNY4P13, TSSK1B,
RP11-182J1.14, RP11-402G3.3, TMEM62, PDXDC1, C14orf93, RP11-262H14.11, PPP1R2P1, CT83, OR5BK1P, TUBA3C, PLA2G15, H2BC1, DEFB109D, PRPF31, OSMR, PFN1P3, PPP1R35, GS1-259H13.13, ATN1, SCAMP1, XXBAC-BPG32J3.20, AC108938.5, ISLR, GPR79P, RP5-937E21.8,
RP11-407P15.1, LRRC7, TRIOBP, SLC37A4, ERVK3-1, AC016582.2, KCNIP2, C1RL, CSPG4P5, ITGA11, PPP1R2B, SMIM2, EIF6, RP11-690I21.3, AC004381.8, SPNS1, RP11-505K9.4, RP11-403I13.9, PAGE2, TRPC5OS, RP1-302G2.5, TK2, AGAP1, RP11-141C7.2, RP11-307F22.2,
OR7E47P, ADAM7, RP11-55J15.2, IQCF5, TPTE, RP11-795F19.5, MRPL35P3, BAG3, PKD1L3, NOS2, RP11-481L19.3, AC000095.12, MROH1, VASH1, GCSHP3, RP11-403I13.4, FAM90A1, AC005779.2, AC096579.13, AC010547.9, CSPG4P11, CCDC146, RP11-123K3.4, RP11-69H7.2, RP3-511B24.5
